GO term: mannitol catabolic process
Species: Candida albicans SC5314
Database: Gene Ontology annotations
Description: The chemical reactions and pathways resulting in the breakdown of mannitol, the alditol derived from D-mannose by reduction of the aldehyde group.
Identifier: GO:0019592
Synonyms: mannitol breakdown; mannitol catabolism; mannitol degradation
Parent terms: is a hexitol catabolic process; is a mannitol metabolic process
Aspect: biological process
Evidence codes: IMP mutant phenotype

Genes annotated directly (1):
- ZCF7 (Zcf7p): acts upstream of or within, IMP PMID:20041210
